GO term: microfilament motor activity
Species: Xenopus laevis
Database: Gene Ontology annotations
Description: A motor activity that generates movement along a microfilament, driven by ATP hydrolysis.
Identifier: GO:0000146
Synonyms: actin filament motor activity; actin-activated ATPase activity; actin-dependent ATPase activity; actin-filament motor activity
Parent terms: is a cytoskeletal motor activity; is a polypeptide conformation or assembly isomerase activity; is a ATP-dependent activity
Aspect: molecular function
Evidence codes: IEA electronic annotation

Genes annotated directly (3):
- myo3a.L (myosin IIIA L homeolog): enables, IEA
- myo9a.S (myosin 9a S homeolog): enables, IEA
- myo9b.S (myosin IXB S homeolog): enables, IEA
